# cfa-miR-761

Organism: Canis lupus familiaris
Source: miRDB v6.0
Method: targets predicted by MirTarget, scored from 50 to 100; a score above 80 is most likely real

Predicted targets, score 80 to 90 (59):
- ABCB10 (ATP binding cassette subfamily B member 10)
- AKAP13 (A-kinase anchoring protein 13)
- AMMECR1L (AMMECR1 like)
- ARMH3 (armadillo like helical domain containing 3)
- ARRB1 (arrestin beta 1)
- BRMS1 (BRMS1 transcriptional repressor and anoikis regulator)
- C20H3orf18 (chromosome 20 C3orf18 homolog)
- CBL (Cbl proto-oncogene)
- CCDC141 (coiled-coil domain containing 141)
- CCNYL1 (cyclin Y like 1)
- CLINT1 (clathrin interactor 1)
- COX14 (cytochrome c oxidase assembly factor COX14)
- CYB5R5 (cytochrome b5 reductase 5 (putative))
- DPF3 (double PHD fingers 3)
- EGFLAM (EGF like, fibronectin type III and laminin G domains)
- EHD4 (EH domain containing 4)
- ETS1 (ETS proto-oncogene 1, transcription factor)
- FAM78A (family with sequence similarity 78 member A)
- FGF14 (fibroblast growth factor 14)
- FNDC5 (fibronectin type III domain containing 5)
- HNRNPU (heterogeneous nuclear ribonucleoprotein U)
- HPSE2 (heparanase 2 (inactive))
- IRS1 (insulin receptor substrate 1)
- JPH1 (junctophilin 1)
- LOC100685403 (keratin-associated protein 2-3-like)
- LOC475707 (GPN-loop GTPase 1)
- LOC489911 (zinc finger protein 688-like)
- MAPK8 (mitogen-activated protein kinase 8)
- MED19 (mediator complex subunit 19)
- METTL8 (methyltransferase 8, tRNA N3-cytidine)
- MRC2 (mannose receptor C-type 2)
- MTMR3 (myotubularin related protein 3)
- NLRP3 (NLR family pyrin domain containing 3)
- NSUN4 (NOP2/Sun RNA methyltransferase 4)
- PHF6 (PHD finger protein 6)
- PHPT1 (phosphohistidine phosphatase 1)
- PLA2G12B (phospholipase A2 group XIIB)
- POMK (protein O-mannose kinase)
- PPP6C (protein phosphatase 6 catalytic subunit)
- PROSER1 (proline and serine rich 1)
- PSMD11 (proteasome 26S subunit, non-ATPase 11)
- PTER (phosphotriesterase related)
- QKI (QKI, KH domain containing RNA binding)
- RAPGEF6 (Rap guanine nucleotide exchange factor 6)
- RAPGEFL1 (Rap guanine nucleotide exchange factor like 1)
- RNLS (renalase, FAD dependent amine oxidase)
- SLC16A1 (solute carrier family 16 member 1)
- SLC25A25 (solute carrier family 25 member 25)
- SMARCD1 (SWI/SNF related, matrix associated, actin dependent regulator of chromatin, subfamily d, member 1)
- STEAP3 (STEAP3 metalloreductase)
- TBL1XR1 (TBL1X/Y related 1)
- TMEM33 (transmembrane protein 33)
- TMEM72 (transmembrane protein 72)
- TMEM9B (TMEM9 domain family member B)
- TOLLIP (toll interacting protein)
- TRIM66 (tripartite motif containing 66)
- USP30 (ubiquitin specific peptidase 30)
- USP39 (ubiquitin specific peptidase 39)
- ZNF710 (zinc finger protein 710)

Predicted targets, score 90 to 100 (21):
- ADGB (androglobin)
- ATP2A3 (ATPase sarcoplasmic/endoplasmic reticulum Ca2+ transporting 3)
- CIMAP1A (ciliary microtubule associated protein 1A)
- COP1 (COP1 E3 ubiquitin ligase)
- DMXL2 (Dmx like 2)
- DNAJC11 (DnaJ heat shock protein family (Hsp40) member C11)
- GINS3 (GINS complex subunit 3)
- HMG20A (high mobility group 20A)
- HOXD11 (homeobox D11)
- IPO7 (importin 7)
- MLXIP (MLX interacting protein)
- RUBCN (rubicon autophagy regulator)
- SCP2D1 (SCP2 sterol binding domain containing 1)
- SEC13 (SEC13 homolog, nuclear pore and COPII coat complex component)
- SEC24C (SEC24 homolog C, COPII coat complex component)
- SLC8A1 (solute carrier family 8 member A1)
- SNX12 (sorting nexin 12)
- TANC2 (tetratricopeptide repeat, ankyrin repeat and coiled-coil containing 2)
- TMEM161B (transmembrane protein 161B)
- TMEM248 (transmembrane protein 248)
- ZBTB10 (zinc finger and BTB domain containing 10)

Transcript models since retired from RefSeq, score 80 or more (129):
XM_005617202, XM_005621807, XM_014121146, XM_014115621, XM_014110830, XM_014114272, XM_005621714, XM_014110380, XM_005619039, XM_014108899, XM_005624237, XM_005630378, XM_014109731, XM_014113291, XM_014122619, XM_005624238, XM_014120199, XM_014120201, XM_537623, XM_014107558, XM_005618745, XM_014110282, XM_014114273, XM_005640300, XM_849111,
XM_545196, XM_541005, XM_005620929, XM_014108839, XM_005631912, XM_005620337, XM_014115169, XM_005634273, XM_005629782, XM_014116395, XM_005636918, XM_014120266, XM_005619569, XM_014120206, XM_005628781, XM_531772, XM_005627705, XM_014110831, XM_014121374, XM_005639941, XM_014109636, XM_014117164, XM_541565, XM_005633491, XM_014109635,
XM_005618335, XM_014112405, XM_014121145, XM_537186, XM_005630377, XM_534280, XM_014122784, XM_005624236, XM_005631915, XM_005625518, XM_014120212, XM_014120263, XM_014106741, XM_014120200, XM_014111378, XM_005636920, XM_014120214, XM_005631914, XM_014120208, XM_014120264, XM_014111070, XM_005627706, XM_535270, XM_014120213, XM_845104,
XM_014116962, XM_005618337, XM_014120202, XM_548558, XM_005624234, XM_005625519, XM_014112907, XM_014120210, XM_542656, XM_014112404, XM_856322, XM_014120211, XM_005634274, XM_005637644, XM_005618393, XM_542722, XM_005640363, XM_014106738, XM_014109638, XM_003640033, XM_014112403, XM_005617100, XM_005639718, XM_532048, XM_014106573,
XM_005640297, XM_014116675, XM_014110382, XM_014120209, XM_014120205, XM_005630379, XM_014106327, XM_536182, XM_005636919, XM_005618333, XM_014116396, XM_014121143, XM_014122781, XM_014117703, XM_014120265, XM_014109084, XM_014120203, XM_014120207, XM_014112430, XM_005629783, XM_005618336, XM_014121144, XM_014120204, XM_014121142, XM_014107557,
XM_005621809, XM_005617811, XM_005634272, XM_014107876
